Organism: Caenorhabditis elegans
Source: WormBase anatomy annotations

Genes expressed here (4):
- egl-18 (Putative transcription factor egl-18): WBPaper00004833
- elt-6 (Transcription factor elt-6): WBPaper00004833
- hcp-3 (Histone H3-like centromeric protein hcp-3): uncertain, WBPaper00005281
- ten-1 (EGF-like domain-containing protein;Teneurin-1;Tox-GHH domain-containing protein): WBPaper00025239

Structure: ABprppaaaapa
embryonic cell
Identifier: WBbt:0005997
Parent terms: is a apoptotic cell; is a embryonic cell
